transposable element silencing by mRNA destabilization
Gallus gallus, Gene Ontology annotations

A transposable element silencing mechanism in which mRNAs transcribed from transposons are targeted for degradation.

Identifier: GO:0141008
Synonyms: post-transcriptional retrotransposon silencing
Parent terms: is a transposable element silencing; is a mRNA destabilization
Aspect: biological process
Evidence codes: IEA electronic annotation

Genes annotated directly (3):
- ZCCHC11 (zinc finger CCHC-type containing 11): involved in, IEA
- MOV10 (Mov10 RISC complex RNA helicase): involved in, IEA
- ZCCHC6 (zinc finger CCHC-type containing 6): involved in, IEA
